Organism: Mus musculus
Source: CellMarker 2.0
Tissue: Brain
Condition: Glioblastoma

Marker genes (3):
- Fabp7 (fatty acid binding protein 7, brain): experiment (PMID 32699356)
- Ascl1 (achaete-scute family bHLH transcription factor 1): experiment (PMID 32699356)
- Ezh2 (enhancer of zeste 2 polycomb repressive complex 2 subunit): experiment (PMID 32699356)

Cell type: Neural stem cell, Brain, Glioblastoma
Cell Ontology: CL:0000047
Papers: Murine models of IDH-wild-type glioblastoma exhibit spatial segregation of tumor initiation and manifestation during evolution. Nature communications 2020 (PMID 32699356)
